iModulon: AcoR iModulon
Species: Bacillus subtilis 168
Database: iModulonDB, dataset modulome
Regulator: AcoR
Category: Carbon Metabolism
Overlap with the known regulon: precision 100%, recall 100%
Method: independent component analysis of an RNA expression compendium
Expression variance explained: 0.69%

Member genes:
- acoA (BSU_08060): acetoin dehydrogenase E1 component (TPP-dependent alpha subunit) [Energy production and conversion]
- acoB (BSU_08070): acetoin dehydrogenase E1 component (TPP-dependent beta subunit) [Energy production and conversion]
- acoC (BSU_08080): acetoin dehydrogenase E2 component (dihydrolipoamide acetyltransferase) [Energy production and conversion]
- acoL (BSU_08090): acetoin dehydrogenase E3 component (dihydrolipoamide dehydrogenase) [Energy production and conversion]
